microRNA set: Sox3
Species: Mus musculus
Database: miEAA, TransmiR Transcription factors precursor

microRNAs (12):
mmu-mir-124-2, mmu-mir-1962, mmu-mir-219a-1, mmu-mir-219a-2, mmu-mir-219b, mmu-mir-3074-2, mmu-mir-5620, mmu-mir-6236, mmu-mir-6241, mmu-mir-6998, mmu-mir-7656, mmu-mir-9768
